microRNA set: Hbegf
Species: Mus musculus
Database: miEAA, NPInter mature

microRNAs (7):
mmu-miR-1943-5p, mmu-miR-207, mmu-miR-214-3p, mmu-miR-21a-3p, mmu-miR-532-3p, mmu-miR-761, mmu-miR-92a-2-5p
